GO term: oxidoreductase activity, acting on CH or CH2 groups, oxygen as acceptor
Species: Macaca mulatta
Database: Gene Ontology annotations
Description: Catalysis of an oxidation-reduction (redox) reaction in which a CH2 group acts as a hydrogen or electron donor and reduces an oxygen molecule.
Identifier: GO:0016727
Parent terms: is a oxidoreductase activity, acting on CH or CH2 groups
Child terms with annotated genes: xanthine oxidase activity (1); hypoxanthine oxidase activity (1)
Aspect: molecular function
Evidence codes: IEA electronic annotation

Genes annotated directly (3):
- AOX1 (aldehyde oxidase 1): enables, IEA
- AOX2 (aldehyde oxidase 2): enables, IEA
- AOX4 (aldehyde oxidase 4): enables, IEA

Further genes annotated to more specific terms (1):
XDH
